Enterocytozoon bieneusi H348: curated Gene Ontology annotations
Source: UniProt-GOA
Evidence codes: ISS sequence or structural similarity

cytoplasm (cellular component, GO:0005737)
- BUD32 (EKC/KEOPS complex subunit BUD32): located in, ISS
- DRE2 (Fe-S cluster assembly protein DRE2): located in, ISS

mitochondrial intermembrane space (cellular component, GO:0005758)
- DRE2: located in, ISS

nucleus (cellular component, GO:0005634)
- BUD32: located in, ISS
- HSF (Heat shock transcription factor): located in, ISS
- SSL2 (General transcription and DNA repair factor IIH helicase/translocase subunit XPB): located in, ISS

3'-5' DNA helicase activity (molecular function, GO:0043138)
- SSL2: enables, ISS

ATP hydrolysis activity (molecular function, GO:0016887)
- SSL2: enables, ISS

glutamine-tRNA ligase activity (molecular function, GO:0004819)
- EBI_22570 (Probable glutamine--tRNA ligase): enables, ISS

magnesium ion binding (molecular function, GO:0000287)
- EBI_22775 (Probable phenylalanine--tRNA ligase alpha subunit): enables, ISS
- EBI_21956 (Probable phenylalanine--tRNA ligase beta subunit): enables, ISS

protein serine kinase activity (molecular function, GO:0106310)
- BUD32: enables, ISS
